positive regulation of cell adhesion
Pseudomonas aeruginosa PAO1, Gene Ontology annotations

Any process that activates or increases the frequency, rate or extent of cell adhesion.

Identifier: GO:0045785
Synonyms: up regulation of cell adhesion; up-regulation of cell adhesion; upregulation of cell adhesion
Parent terms: is a regulation of cell adhesion; is a positive regulation of cellular process
Regulates: positively regulates cell adhesion
Child terms with annotated genes: positive regulation of cell-substrate adhesion (2)
Aspect: biological process
Evidence codes: IMP mutant phenotype

Genes annotated directly (2):
- pprB (two-component response regulator PprB): involved in, IMP PMID:19151143
- fleR (two-component response regulator): involved in, IMP PMID:7591148

Further genes annotated to more specific terms (2):
- algU (RNA polymerase sigma factor AlgU)
- fleQ (transcriptional regulator FleQ)
